Organism: Mus musculus
Source: miEAA, GO Annotations indirect mature

microRNAs (56):
mmu-miR-15a-5p, mmu-miR-875-5p, mmu-miR-181a-5p, mmu-miR-466f-3p, mmu-miR-466p-3p, mmu-miR-323-3p, mmu-miR-466p-5p, mmu-miR-466m-3p, mmu-miR-669f-3p, mmu-miR-466c-3p, mmu-miR-223-3p, mmu-miR-760-3p, mmu-miR-466e-3p, mmu-miR-568, mmu-miR-149-5p, mmu-miR-297b-3p, mmu-miR-3072-3p, mmu-miR-3076-5p, mmu-miR-1187, mmu-miR-466n-3p, mmu-miR-3473a, mmu-miR-544-3p, mmu-miR-3084-3p, mmu-miR-669m-3p, mmu-miR-466i-3p,
mmu-miR-882, mmu-miR-124-3p, mmu-miR-541-5p, mmu-miR-466d-3p, mmu-miR-26a-5p, mmu-miR-467g, mmu-miR-297c-5p, mmu-miR-466a-3p, mmu-miR-466b-3p, mmu-miR-466a-5p, mmu-miR-1b-5p, mmu-miR-466e-5p, mmu-miR-340-5p, mmu-miR-7b-5p, mmu-miR-297b-5p, mmu-miR-703, mmu-miR-3110-5p, mmu-miR-362-3p, mmu-miR-329-3p, mmu-miR-136-5p, mmu-miR-1904, mmu-miR-301b-3p, mmu-miR-5136, mmu-miR-377-3p, mmu-miR-1198-5p,
mmu-miR-342-3p, mmu-miR-185-5p, mmu-miR-466o-3p, mmu-miR-511-3p, mmu-miR-1941-3p, mmu-miR-297a-5p

microRNA set: septin ring (GO:0005940)
